# sulfur compound biosynthetic process

Organism: Xenopus laevis
Source: Gene Ontology annotations
Aspect: biological process
Evidence codes: IEA electronic annotation

The chemical reactions and pathways resulting in the formation of compounds that contain sulfur, such as the amino acids methionine and cysteine or the tripeptide glutathione.

Genes annotated directly (2):
- cbs.S (cystathionine-beta-synthase S homeolog): acts upstream of or within, IEA
- cbs.L (cystathionine-beta-synthase L homeolog): acts upstream of or within, IEA

Further genes annotated to more specific terms (46):
acaca.S acly.L acly.S acss1.L acss1.S acss2.2.L acss2.L cdo1.L cdo1.S coasy.L cth.L dcakd.L dcakd.S dlat.L elovl1.L elovl1.S elovl4.S elovl5.L elovl5.S elovl7.L elovl7.S gclc.L gclc.S gclm.L gss.L
lias.S mat1a.L mat1a.S mat2a.L mat2a.S mat2b.L mettl16.L pank1.L pank1.S pank3.S pank4.S papss1.L papss2.S pdha1.L pdha1.S pdhb.L pdhb.S pdhx.L pdhx.S ppcs.L tpk1.L

Identifier: GO:0044272
Synonyms: sulfur compound anabolism; sulfur compound biosynthesis; sulfur compound formation; sulfur compound synthesis
Parent terms: is a sulfur compound metabolic process; is a biosynthetic process
Child terms with annotated genes: sulfur amino acid biosynthetic process (3); S-adenosylmethionine biosynthetic process (6); glutathione biosynthetic process (4); lipoate biosynthetic process (1); coenzyme A biosynthetic process (8); thiamine-containing compound biosynthetic process (1); alkanesulfonate biosynthetic process (2); 3'-phosphoadenosine 5'-phosphosulfate biosynthetic process (2); acyl-CoA biosynthetic process (21)
